Organism: Homo sapiens
Source: Harmonizome dataset GO Biological Process Annotations 2023
Set type: biological process
Association: gene-biological process associations from curated gene annotations
Measurement: association by literature curation

Genes (30):
- BAG6 (BAG cochaperone 6)
- CAMLG (calcium modulating ligand)
- CCDC47 (coiled-coil domain containing 47)
- EMC1 (ER membrane protein complex subunit 1)
- EMC10 (ER membrane protein complex subunit 10)
- EMC2 (ER membrane protein complex subunit 2)
- EMC3 (ER membrane protein complex subunit 3)
- EMC4 (ER membrane protein complex subunit 4)
- EMC6 (ER membrane protein complex subunit 6)
- EMC7 (ER membrane protein complex subunit 7)
- EMC8 (ER membrane protein complex subunit 8)
- EMC9 (ER membrane protein complex subunit 9)
- GET1 (guided entry of tail-anchored proteins factor 1)
- GET3 (guided entry of tail-anchored proteins factor 3, ATPase)
- GET4 (guided entry of tail-anchored proteins factor 4)
- MMGT1 (membrane magnesium transporter 1)
- NCLN (nicalin)
- NOMO1 (NODAL modulator 1)
- NOMO2 (NODAL modulator 2)
- NOMO3 (NODAL modulator 3)
- RAB5IF (RAB5 interacting factor)
- SEC61A1 (SEC61 translocon subunit alpha 1)
- SGTA (small glutamine rich tetratricopeptide repeat co-chaperone alpha)
- TMCO1 (transmembrane and coiled-coil domains 1)
- TMEM147 (transmembrane protein 147)
- TRAM1 (translocation associated membrane protein 1)
- TRAM1L1 (translocation associated membrane protein 1 like 1)
- TRAM2 (translocation associated membrane protein 2)
- UBL4A (ubiquitin like 4A)
- WDR83OS (WD repeat domain 83 opposite strand)

Gene list: protein insertion into ER membrane
The process that results in incorporation of a protein into an endoplasmic reticulum (ER) membrane. It depends on specific topogenic sequences of amino acids that ensure that a protein acquires the proper orientation during its insertion into the ER membrane. (Gene Ontology, GO_0045048)
Link: http://amigo.geneontology.org/amigo/term/GO_0045048
